# B.arappd

Organism: Caenorhabditis elegans
Source: WormBase anatomy annotations

post-embryonic cell of pedigree B.arappd

Genes expressed here (1):
- lin-29 (C2H2-type domain-containing protein;Zinc finger transcription factor lin-29): WBPaper00003403

Identifier: WBbt:0007067
Parent terms: is a apoptotic cell; is a post-embryonic cell
